Gene list: AXL
Organism: Homo sapiens
Source: Harmonizome dataset KEA Substrates of Kinases
Set type: kinase
Association: substrate-kinase associations from low-throughput or high-throughput phosphoproteomics data
Measurement: association by data aggregation
AXL receptor tyrosine kinase. The protein encoded by this gene is a member of the Tyro3-Axl-Mer (TAM) receptor tyrosine kinase subfamily. The encoded protein possesses an extracellular domain which is composed of two immunoglobulin-like motifs at the N-terminal, followed by two fibronectin type-III motifs. It transduces signals from the extracellular matrix into the cytoplasm by binding to the vitamin K-dependent protein growth arrest-specific 6 (Gas6). This gene may be involved in several cellular functions including growth, migration, aggregation and anti-inflammation in multiple cell types. Alternative splicing results in multiple transcript variants of this gene. [provided by RefSeq, Jul 2013] (NCBI Entrez Gene Database, 558)
Link: http://www.ncbi.nlm.nih.gov/gene/558

Genes (1):
- AXL (AXL receptor tyrosine kinase)
